# DG(20:4n6/0:0/22:5n3)

Organism: Homo sapiens
Source: Harmonizome dataset HMDB Metabolites of Enzymes
Set type: metabolite
Association: protein-metabolite associations by manual literature curation
Measurement: association by literature curation

Genes (108):
- AGK (acylglycerol kinase)
- AKAP13 (A-kinase anchoring protein 13)
- ARAF (A-Raf proto-oncogene, serine/threonine kinase)
- ARHGAP29 (Rho GTPase activating protein 29)
- ARHGAP45 (Rho GTPase activating protein 45)
- ARHGEF2 (Rho/Rac guanine nucleotide exchange factor 2)
- ARHGEF28 (Rho guanine nucleotide exchange factor 28)
- AWAT1 (acyl-CoA wax alcohol acyltransferase 1)
- AWAT2 (acyl-CoA wax alcohol acyltransferase 2)
- BRAF (B-Raf proto-oncogene, serine/threonine kinase)
- CDC42BPA (CDC42 binding protein kinase alpha)
- CDC42BPB (CDC42 binding protein kinase beta)
- CDC42BPG (CDC42 binding protein kinase gamma)
- CDIPT (CDP-diacylglycerol--inositol 3-phosphatidyltransferase)
- CDS1 (CDP-diacylglycerol synthase 1)
- CDS2 (CDP-diacylglycerol synthase 2)
- CEL (carboxyl ester lipase)
- CHPT1 (choline phosphotransferase 1)
- CIT (citron rho-interacting serine/threonine kinase)
- DAGLA (diacylglycerol lipase alpha)
- DAGLB (diacylglycerol lipase beta)
- DEF8 (differentially expressed in FDCP 8 homolog)
- DGAT1 (diacylglycerol O-acyltransferase 1)
- DGAT2 (diacylglycerol O-acyltransferase 2)
- DGAT2L6 (diacylglycerol O-acyltransferase 2 like 6)
- DGKA (diacylglycerol kinase alpha)
- DGKB (diacylglycerol kinase beta)
- DGKD (diacylglycerol kinase delta)
- DGKE (diacylglycerol kinase epsilon)
- DGKG (diacylglycerol kinase gamma)
- DGKH (diacylglycerol kinase eta)
- DGKI (diacylglycerol kinase iota)
- DGKK (diacylglycerol kinase kappa)
- DGKQ (diacylglycerol kinase theta)
- GAL3ST1 (galactose-3-O-sulfotransferase 1)
- GMIP (GEM interacting protein)
- KSR1 (kinase suppressor of ras 1)
- KSR2 (kinase suppressor of ras 2)
- LIPC (lipase C, hepatic type)
- LIPE (lipase E, hormone sensitive type)
- LIPF (lipase F, gastric type)
- LIPG (lipase G, endothelial type)
- LPL (lipoprotein lipase)
- MOGAT1 (monoacylglycerol O-acyltransferase 1)
- MOGAT2 (monoacylglycerol O-acyltransferase 2)
- MOGAT3 (monoacylglycerol O-acyltransferase 3)
- MYO9B (myosin IXB)
- PCYT1A (phosphate cytidylyltransferase 1A, choline)
- PGS1 (phosphatidylglycerophosphate synthase 1)
- PITPNM1 (phosphatidylinositol transfer protein membrane associated 1)
- PLCB1 (phospholipase C beta 1)
- PLCB2 (phospholipase C beta 2)
- PLCB3 (phospholipase C beta 3)
- PLCB4 (phospholipase C beta 4)
- PLCD1 (phospholipase C delta 1)
- PLCD3 (phospholipase C delta 3)
- PLCD4 (phospholipase C delta 4)
- PLCE1 (phospholipase C epsilon 1)
- PLCG1 (phospholipase C gamma 1)
- PLCG2 (phospholipase C gamma 2)
- PLCH1 (phospholipase C eta 1)
- PLCH2 (phospholipase C eta 2)
- PLCZ1 (phospholipase C zeta 1)
- PLEKHM1 (pleckstrin homology and RUN domain containing M1)
- PLEKHM3 (pleckstrin homology domain containing M3)
- PLPP1 (phospholipid phosphatase 1)
- PLPP2 (phospholipid phosphatase 2)
- PLPP3 (phospholipid phosphatase 3)
- PNLIP (pancreatic lipase)
- PNLIPRP1 (pancreatic lipase related protein 1)
- PNLIPRP2 (pancreatic lipase related protein 2 (gene/pseudogene))
- PNLIPRP3 (pancreatic lipase related protein 3)
- PNPLA2 (patatin like domain 2, triacylglycerol lipase)
- PNPLA3 (patatin like domain 3, 1-acylglycerol-3-phosphate O-acyltransferase)
- PNPLA4 (patatin like domain 4, phospholipase and triacylglycerol lipase)
- PRKCA (protein kinase C alpha)
- PRKCB (protein kinase C beta)
- PRKCD (protein kinase C delta)
- PRKCE (protein kinase C epsilon)
- PRKCG (protein kinase C gamma)
- PRKCH (protein kinase C eta)
- PRKCI (protein kinase C iota)
- PRKCQ (protein kinase C theta)
- PRKCZ (protein kinase C zeta)
- PRKD1 (protein kinase D1)
- PRKD2 (protein kinase D2)
- PRKD3 (protein kinase D3)
- RAF1 (Raf-1 proto-oncogene, serine/threonine kinase)
- RAPGEF2 (Rap guanine nucleotide exchange factor 2)
- RASGRP1 (RAS guanyl releasing protein 1)
- RASGRP2 (RAS guanyl releasing protein 2)
- RASGRP4 (RAS guanyl releasing protein 4)
- RASSF1 (Ras association domain family member 1)
- ROCK1 (Rho associated coiled-coil containing protein kinase 1)
- ROCK2 (Rho associated coiled-coil containing protein kinase 2)
- SGMS1 (sphingomyelin synthase 1)
- SGMS2 (sphingomyelin synthase 2)
- SLC27A1 (solute carrier family 27 member 1)
- STAC3 (SH3 and cysteine rich domain 3)
- TNS2 (tensin 2)
- TRPC3 (transient receptor potential cation channel subfamily C member 3)
- TRPC6 (transient receptor potential cation channel subfamily C member 6)
- TRPC7 (transient receptor potential cation channel subfamily C member 7)
- UNC13A (unc-13 homolog A)
- UNC13B (unc-13 homolog B)
- UNC13C (unc-13 homolog C)
- VAV2 (vav guanine nucleotide exchange factor 2)
- VAV3 (vav guanine nucleotide exchange factor 3)

Link: http://www.hmdb.ca/metabolites/HMDB56340
